# DNA damage response, signal transduction by p53 class mediator

Organism: Homo sapiens
Source: Gene Ontology annotations
Aspect: biological process
Evidence codes: IBA biological aspect of ancestor; IDA direct assay; IEA electronic annotation; IEP expression pattern; IMP mutant phenotype; ISS sequence or structural similarity; NAS non-traceable author statement; TAS traceable author statement

A cascade of processes induced by the cell cycle regulator phosphoprotein p53, or an equivalent protein, in response to the detection of DNA damage.

Genes annotated directly (35):
- ACER2 (alkaline ceramidase 2): involved in, IMP PMID:28294157; IMP PMID:29229990
- ATM (ATM serine/threonine kinase): involved in, TAS
- ATRX (ATRX chromatin remodeler): involved in, ISS; IEA
- BATF (basic leucine zipper ATF-like transcription factor): involved in, ISS; IEA
- BCL3 (BCL3 transcription coactivator): involved in, IMP PMID:16384933
- CASP2 (caspase 2): involved in, IMP (has participant CRADD; has input MDM2) PMID:21726810
- CDKN1B (cyclin dependent kinase inhibitor 1B): involved in, TAS
- CRADD (CARD and death domain containing adaptor protein): involved in, IMP (has input CASP2; has input MDM2; has participant PIDD1) PMID:21726810; IBA
- E2F7 (E2F transcription factor 7): involved in, IDA PMID:22802528
- FOXM1 (forkhead box M1): involved in, IMP PMID:17101782; IBA
- GML (glycosylphosphatidylinositol anchored molecule like): involved in, TAS PMID:8934543
- GTSE1 (G2 and S-phase expressed 1): involved in, NAS PMID:10974554
- HIPK2 (homeodomain interacting protein kinase 2): involved in, IDA PMID:14647468
- KAT5 (lysine acetyltransferase 5): involved in, IDA PMID:14966270
- MDM2 (MDM2 proto-oncogene): involved in, IMP PMID:21726810
- MDM4 (MDM4 regulator of p53): involved in, IEP PMID:14660608
- MUC1 (mucin 1, cell surface associated): involved in, IDA (causally upstream of mitotic G1 DNA damage checkpoint signaling) PMID:15710329
- MYO6 (myosin VI): involved in, IDA PMID:16507995
- NBN (nibrin): involved in, TAS PMID:9590181
- NDRG1 (N-myc downstream regulated 1): involved in, IEP PMID:9766676
- PAXIP1 (PAX interacting protein 1): involved in, IMP PMID:15456759; IMP PMID:17690115
- PIDD1 (p53-induced death domain protein 1): involved in, IMP PMID:21726810
- PML (PML nuclear body scaffold): involved in, ISS; IEA
- PPP2R5C (protein phosphatase 2 regulatory subunit B'gamma): involved in, IDA PMID:17245430
- PRAP1 (proline rich acidic protein 1): involved in, IMP PMID:23235459
- RBM38 (RNA binding motif protein 38): involved in, IDA PMID:17050675
- RPL26 (ribosomal protein L26): involved in, IMP PMID:16213212
- RPS27L (ribosomal protein S27 like): involved in, IDA PMID:18056458
- RPS6KA6 (ribosomal protein S6 kinase A6): involved in, IMP PMID:15042092; IBA
- SESN2 (sestrin 2): involved in, IMP PMID:18692468; IEA
- SP100 (SP100 nuclear body protein): involved in, IDA PMID:14647468
- TFAP4 (transcription factor AP-4): involved in, IDA PMID:18818310
- TP53 (tumor protein p53): involved in, IDA (causally upstream of mitotic G1 DNA damage checkpoint signaling) PMID:15149599; IDA PMID:16213212; IMP PMID:16213212; IMP PMID:16479015; 3 more
- TRIAP1 (TP53 regulated inhibitor of apoptosis 1): involved in, IDA (causally upstream of mitotic G1 DNA damage checkpoint signaling) PMID:15735003
- USP10 (ubiquitin specific peptidase 10): involved in, IMP PMID:20096447; IBA

Genes annotated directly: involved in, TAS; IEA (4):
CDKN1A CHEK2 PLK2 PLK3

Identifier: GO:0030330
Parent terms: is a signal transduction in response to DNA damage; is a signal transduction by p53 class mediator
